Organism: Homo sapiens
Source: Harmonizome dataset GO Molecular Function Annotations 2025
Set type: molecular function
Association: gene-molecular function associations from curated gene annotations
Measurement: association by literature curation

Genes (15):
AKR1B10, AKR7L, AKR1C3, AKR1C1, AKR1A1, TACR1, KCNAB1, KCNAB3, AKR1C4, AKR1D1, AKR7A2, ALDH3A1, KCNAB2, MIOX, AKR7A3

Gene list: aldo-keto reductase (NADPH) activity
Link: http://amigo.geneontology.org/amigo/term/GO:0004033
